Organism: Homo sapiens
Source: DrugCentral

Targets (10):
- AKR1C1 (aldo-keto reductase family 1 member C1): pIC50 5.5; enzyme
- ALOX5 (arachidonate 5-lipoxygenase): inhibitor; mechanism of action; pIC50 4.33; enzyme
- AKR1C3 (aldo-keto reductase family 1 member C3): pIC50 6.27; enzyme
- TTR (transthyretin): pIC50 4.3; secreted
- MAPK1 (mitogen-activated protein kinase 1): pIC50 5.503; kinase
- AR (androgen receptor): pIC50 4.19; nuclear hormone receptor
- AKR1C2 (aldo-keto reductase family 1 member C2): pIC50 5.06; enzyme
- PTGS2 (prostaglandin-endoperoxide synthase 2): inhibitor; mechanism of action; pIC50 6.7; enzyme
- FABP2 (fatty acid binding protein 2): pKi 5.05; cytosolic other
- PTGS1 (prostaglandin-endoperoxide synthase 1): inhibitor; mechanism of action; pIC50 6.66; enzyme

Compound: meclofenamic acid
